autosomal recessive intellectual developmental disorder 73
Rattus norvegicus, Rat Genome Database disease ontology annotations

An autosomal recessive intellectual developmental disorder that is characterized by global developmental delay with hypotonia and mildly delayed walking, impaired intellectual development with poor or absent speech, and mildly dysmorphic features and that has material basis in homozygous mutation in the NAA20 gene on chromosome 20p11.

Identifier: DOID:0081233
Synonyms: MRT73
Parent terms: is a autosomal recessive intellectual developmental disorder; is a Muscle Hypotonia
Evidence codes: ISO sequence orthology

Genes annotated directly (1):
- Naa20 (N(alpha)-acetyltransferase 20, NatB catalytic subunit): ISO from OMIM; ISO from ClinVar PMID:25741868
